# Brugada syndrome 5

Organism: Homo sapiens
Source: GenCC gene-disease validity submissions

Genes (1):
- SCN1B (sodium voltage-gated channel beta subunit 1): limited (autosomal recessive, Genomics England PanelApp); moderate (autosomal dominant, Genomics England PanelApp); limited (autosomal dominant, Labcorp Genetics (formerly Invitae)) PMID:18464934 PMID:19808477

Identifier: MONDO:0013015
